Organism: Homo sapiens
Source: miEAA, miRWalk GO mature

microRNAs (12):
hsa-miR-335-5p, hsa-miR-34a-5p, hsa-miR-615-3p, hsa-miR-26b-5p, hsa-miR-148b-3p, hsa-let-7b-5p, hsa-miR-99a-5p, hsa-miR-92a-3p, hsa-miR-378a-5p, hsa-miR-769-5p, hsa-miR-100-5p, hsa-miR-26b-3p

microRNA set: GO0008889 glycerophosphodiester phosphodiesterase activity
